carnosine N-methyltransferase activity
Arabidopsis thaliana, Gene Ontology annotations

Catalysis of the reaction: S-adenosyl-L-methionine + carnosine = S-adenosyl-L-homocysteine + anserine + H+.

Identifier: GO:0030735
Parent terms: is a S-adenosylmethionine-dependent methyltransferase activity
Aspect: molecular function
Evidence codes: IEA electronic annotation

Genes annotated directly (2):
- AT2G32160 (S-adenosyl-L-methionine-dependent methyltransferases superfamily protein): enables, IEA
- AT2G32170 (S-adenosyl-L-methionine-dependent methyltransferases superfamily protein): enables, IEA
